Organism: Mus musculus (genes given as human orthologs)
Source: Harmonizome dataset MPO Gene-Phenotype Associations
Set type: phenotype
Association: gene-phenotype associations from phenotyping studies of knockout mice
Measurement: association by various assays depending on phenotype

Genes (643):
AADAT, AARS1, ABCA2, ABCA5, ABCB1, ABCD2, ABCD4, ABHD12, ABL2, ACHE, ACP2, ADAM23, ADCY1, ADGRV1, ADRA1D, ADRA2C, AEBP2, AFG3L2, AFM, AGRN, AGTPBP1, AGTR2, AHR, AIFM1, AIRE,
AKAP12, ALDH2, ALDH3A2, ANK1, ANK3, ANP32E, AP3B2, AP3D1, APOE, ARAF, ARHGEF4, ARSA, ASIC3, ASPA, ASS1, ATCAY, ATF2, ATF7, ATN1, ATOH1, ATP1A2, ATP1A3, ATP1B2, ATP2A2, ATP2B2,
ATP6V0A4, ATP7A, ATP7B, ATP8A2, ATRN, ATXN1, ATXN7, B3GALT2, B9D1, BABAM2, BACE1, BAG3, BAMBI, BARHL1, BBS2, BBS4, BCKDK, BDNF, BLOC1S4, BLOC1S5, BMAL1, BMP4, BMP7, BRPF1, BSN,
BSPRY, BTD, C1QBP, CACNA1A, CACNA1B, CACNA1D, CACNA1G, CACNA1S, CACNA2D2, CACNA2D3, CACNB4, CACNG2, CADPS2, CAMK4, CANX, CAPN5, CARS2, CASP3, CASR, CAV1, CCKBR, CCL13, CCL3L3, CCND1, CCNYL1,
CCR10, CD274, CDH23, CDK5, CDKL5, CELSR1, CERS1, CERS6, CFL2, CHD7, CHP1, CHRNA3, CHRNA7, CHRNA9, CHRNB3, CIB2, CISD2, CIT, CKMT1A, CLCN1, CLCN3, CLCN7, CLDN11, CLDN9, CLK1,
CLN3, CLN8, CLP1, CLPP, CLSTN1, CLSTN3, CNTNAP1, CNTNAP4, COL12A1, COL13A1, COLQ, COMMD3-BMI1, CPE, CPLX2, CSMD1, CTNNA2, CTNNB1, CTSA, CTSF, CYB5R2, CYBA, CYS1, DAB1, DAG1, DBNL,
DDC, DECR1, DEGS1, DISC1, DLG2, DLG4, DMD, DMTF1, DNAJC5, DNM1, DNM1L, DOCK3, DPYSL5, DRD1, DRD2, DRD3, DST, DVL1, DYSF, EEF1A2, EFNB3, EGR2, EGR3, EHD1, EHMT1,
ELAVL4, ELMOD1, EMX2, EN2, ENTPD1, EPB41L3, EPG5, EPHA4, EPM2A, EPS8, ERBB3, ERBIN, ERCC2, ESPN, ESR1, ESR2, ESRRG, FAAH, FAM117B, FBN2, FBXL3, FBXO11, FEZF1, FGF10, FGF11,
FGF14, FGF3, FGFR1, FIG4, FIGN, FKRP, FLNC, FMR1, FOS, FOXA2, FOXB1, FOXE3, FOXI1, FOXP2, FYN, FZD4, GABBR1, GABBR2, GABRA1, GABRA3, GABRB3, GABRG2, GABRR1, GAD1, GAL3ST1,
GALC, GCDH, GFI1, GJA1, GJB6, GLB1, GLRA1, GLRB, GNA11, GNAO1, GNAS, GNG7, GPR33, GRIA2, GRIA3, GRIA4, GRID2, GRID2IP, GRIK5, GRIN1, GRIN2A, GRIN2B, GRIN2D, GRK5, GRM1,
GRXCR1, GSTA3, GTF2IRD1, HBP1, HCN2, HDAC4, HELT, HERC1, HERC2, HEXB, HFE, HIP1, HIPK2, HMGN1, HOXA1, HOXB1, HOXB13, HOXB8, HOXC8, HPRT1, HSD17B4, HSPA4, HSPD1, HTR1B, HTR2C,
HTRA2, HTT, IDUA, IGHMBP2, IKBKG, ILDR1, INHBB, INPP4A, IREB2, ISL1, ITGA2, ITPR1, JAM3, KALRN, KANTR, KCNA1, KCNA2, KCNAB2, KCND2, KCNH5, KCNIP3, KCNJ10, KCNJ12, KCNJ16, KCNJ6,
KCNMA1, KCNN2, KCNQ1, KCNV1, KDM5A, KDM8, KIF14, KIF1A, KIF1B, KLC2, KLF7, KLHDC2, L1CAM, LAMA2, LAMA4, LAMC1, LARGE1, LATS2, LGI4, LHFPL2, LIF, LIMK2, LIPI, LMX1A, LOC102723475,
LOC102724788, LOXHD1, LPAR5, LPIN1, LRRC4, LRRC7, LRTOMT, LTN1, LYST, MADD, MAF, MAFG, MAG, MAOA, MAP1B, MAP3K1, MAPK6, MAPT, MARCHF9, MAT2A, MBOAT7, MBP, MCOLN1, MCOLN3, MCPH1,
MECOM, MECP2, MEOX2, MGAT2, MGLL, MIB2, MID1, MIR96, MITF, MKKS, MMP24, MPZ, MRGPRD, MRO, MRPS35, MRTFA, MTARC2, MTMR2, MUSK, MYO10, MYO15A, MYO5A, MYO6, MYO7A, MYOG,
MYSM1, NAPA, NAV2, NBEA, NDFIP2, NDRG1, NDUFS4, NELL1, NEU1, NFIA, NFIX, NGF, NGFR, NHLRC1, NID1, NIPBL, NLGN3, NOS2, NOVA1, NOX3, NOXO1, NPAS3, NPC1, NPC2, NPHP3,
NPR2, NPTN, NPY1R, NPY2R, NR4A2, NRDC, NRG1, NRTN, NTF3, NTN1, NTNG2, NTRK1, NTRK2, NTRK3, NTSR1, NTSR2, NUP88, NXPH3, OCA2, OLIG2, OPA1, OPA3, OPN4, OTC, OTOF,
OTOG, OTOP1, OTOP3, OTUD7B, OXT, OXTR, PACS2, PAFAH1B1, PANK2, PARL, PAX5, PCDH15, PCSK2, PDE6B, PDGFRA, PDYN, PEX2, PEX5L, PGAP3, PHOX2B, PHYKPL, PI4K2A, PIP5K1C, PITPNA, PITX3,
PJVK, PLA2G6, PLCB1, PLP1, PMP22, POLB, POMGNT1, POMK, POU3F1, POU3F4, POU4F1, POU4F3, PPARGC1A, PPT1, PREP, PREX2, PRIMPOL, PRKAB1, PRKN, PRNP, PROKR1, PRX, PSAP, PSEN1, PSIP1,
PTGER1, PTPN2, PTPN9, PTPRF, PTPRG, PTPRQ, PTS, PURA, QKI, RAF1, RAI1, RB1, RBFOX3, RDX, RELN, RETREG3, RLN3, RND3, RNF103, RNF7, RORA, RORB, RPE65, RPL24, RYR1,
S1PR2, SACK1G, SALL3, SALL4, SATB1, SBF2, SCARB2, SCN10A, SCN1A, SCN1B, SCN4A, SCN8A, SCX, SCYL1, SELE, SELENOP, SELP, SEMA5B, SEPTIN5, SETMAR, SGF29, SH3TC2, SHANK2, SHANK3, SHH,
SIX1, SLC12A2, SLC12A6, SLC12A7, SLC17A5, SLC17A6, SLC17A7, SLC17A8, SLC25A12, SLC25A21, SLC26A4, SLC2A3, SLC30A4, SLC38A10, SLC5A7, SLC6A1, SLC6A5, SLC6A9, SLC7A10, SLC7A7, SLITRK6, SMN1, SMPD1, SNAP25, SOD2,
SOX10, SOX2, SP4, SPART, SPNS2, SPP1, SPR, SPTBN2, SPTBN4, SRR, SRRM4, STAM, STAMBP, STARD10, STOML3, STRBP, STUB1, STX1A, SUCO, SUMF1, SUN1, SYNGAP1, TACR1, TARDBP, TBC1D2B,
TBX10, TCF7, TENM4, TFAP2A, TFAP2B, TGIF1, THRB, TK2, TLR2, TLR3, TLR4, TMC1, TMEM255B, TMEM68, TMIE, TMOD2, TNFRSF1B, TOR1A, TP53COR1, TPP1, TRAK1, TRAM2, TRIB2, TRIM2, TRPA1,
TRPC3, TRPM7, TRPV1, TRPV4, TSHZ3, TTLL1, TTLL4, TTPA, TWSG1, TYROBP, UBE3A, UCHL1, UCN, UCP1, UCP2, UGT8, UNC5C, USH1C, USH1G, USP14, USP18, USP46, VAC14, VAMP1, VAPB,
VAX2, VDR, VEGFA, VPS54, WASF1, WHRN, WNT7A, WTAP, XBP1, XYLB, ZEB1, ZIC1, ZIC2, ZIC4, ZMPSTE24, ZNF106, ZNF24, ZNF423

Gene set: abnormal involuntary movement
anomaly in movements that occur independent of planning (e.g. reflexive behavior) (Mammalian Phenotype Ontology, MP_0003492)
Link: http://www.informatics.jax.org/searches/Phat.cgi?id=MP:0003492
